# RNA polymerase II cis-regulatory region sequence-specific DNA binding

Organism: Xenopus tropicalis
Source: Gene Ontology annotations
Aspect: molecular function
Evidence codes: IBA biological aspect of ancestor; IDA direct assay; IEA electronic annotation; ISS sequence or structural similarity

Binding to a specific upstream regulatory DNA sequence (transcription factor recognition sequence or binding site) located in cis relative to the transcription start site (i.e., on the same strand of DNA) of a gene transcribed by RNA polymerase II.

Genes annotated directly (6):
- rfx2 (regulatory factor X2): enables, ISS; IBA
- znf281 (zinc finger protein 281): enables, IEA
- gabpa (GA binding protein transcription factor subunit alpha): enables, IEA
- tet3 (tet methylcytosine dioxygenase 3): enables, IDA PMID:23217707
- znf750 (zinc finger protein 750): enables, ISS; IBA
- insm1 (insulinoma associated 1): enables, ISS; IBA

Genes annotated directly: enables, IEA; IBA (41):
- e2f1 (E2F transcription factor 1)
- e2f3 (E2F transcription factor 3)
- e2f4 (E2F transcription factor 4)
- e2f5 (E2F transcription factor 5)
- e2f6 (E2F transcription factor 6)
- e2f7 (E2F transcription factor 7)
- e2f8 (E2F transcription factor 8)
- eomes (eomesodermin)
- hnf4a (hepatocyte nuclear factor 4 alpha)
- hnf4b (hepatocyte nuclear factor 4, beta)
- hnf4g (hepatocyte nuclear factor 4 gamma)
- LOC101732669 (T-box transcription factor TBX6-like)
- maz (MYC associated zinc finger protein)
- mga (MGA, MAX dimerization protein)
- nfat5 (nuclear factor of activated T cells 5)
- nfe2 (nuclear factor, erythroid 2)
- nfe2l1 (NFE2 like bZIP transcription factor 1)
- nfe2l2 (NFE2 like bZIP transcription factor 2)
- nfe2l3 (NFE2 like bZIP transcription factor 3)
- nr1d1 (nuclear receptor subfamily 1 group D member 1)
- pax6 (paired box 6)
- rbpj (recombination signal binding protein for immunoglobulin kappa J region)
- relb (v-rel avian reticuloendotheliosis viral oncogene homolog B)
- tbr1 (T-box, brain 1)
- tbx1 (T-box 1)
- tbx15 (T-box 15)
- tbx18 (T-box 18)
- tbx2 (T-box 2)
- tbx20 (T-box 20)
- tbx21 (T-box 21)
- tbx22 (T-box 22)
- tbx3 (T-box 3)
- tbx4 (T-box 4)
- tbx5 (T-box 5)
- tbx6 (T-box 6)
- tbxt (T-box transcription factor T)
- tbxt.2 (T-box transcription factor T gene 2)
- tfeb (transcription factor EB)
- zfhx3 (zinc finger homeobox 3)
- zfhx4 (zinc finger homeobox 4)
- znf536 (zinc finger protein 536)

Genes annotated directly: enables, IBA (767):
arnt, arnt2, atf1, atf3, atf6, atf6b, bach1, bach2, barhl1, batf, batf3, bcl11a, bcl11b, bhlhe40, bhlhe41, bix1, bix1.2, bmal1, bmal2, carf, cc2d1a, cc2d1b, ccdc71l, cebpa, cebpb,
cebpd, cebpe, cebpg, ciart, coe3l, creb3, creb3l3, creb3l4, crx, ctcf, dach1, dach2, dbp, ddit3, dlst, dlx1, dlx2, dlx3, dlx5, dmrt1, dmrt2, dmrt3, dmrta1, dmrta2, dmtf1,
e4f1, ebf1, ebf2, ebf3, egr1, egr2, egr3, egr4, emx1, emx1l, emx2, en1, en2, esr-5, evx1, evx2, fezf2, fos, fosb, fosl1, fosl2, foxa1, foxa2, foxa4, foxb1,
foxb2, foxc1, foxd1, foxd2, foxd3, foxd4l1, foxd4l1.2, foxe1, foxe3, foxf1, foxf2, foxi1, foxi2, foxi3, foxi3.2, foxj1, foxj1.2, foxj2, foxj3, foxk2, foxl1, foxl2, foxl3, foxo1, foxo3,
foxo4, foxo6, foxp1, foxp2, foxp3, foxp4, foxq1, gata1, gata2, gata3, gata4, gata5, gata6, gcm1, gcm2, gfi1, gli1, gli2, gli3, glis1, glis2, glis3, gmeb1, gmeb2, grhl1,
grhl3, gsc, gsc2, hbp1, helt, hes1, hes2, hes3, hes4, hes5, hes5.10, hes5.2, hes5.4, hes5.8, hes6, hes6.2, hes7.2, hesx1, hey2, hhex, hinfp, hivep1, hivep2, hivep3, hlf,
hnf1a, hnf1b, hoxa1, hoxa11, hoxa13, hoxa2, hoxa3, hoxa4, hoxa5, hoxa6, hoxa7, hoxa9, hoxb1, hoxb2, hoxb3, hoxb4, hoxb5, hoxb9, hoxc10, hoxc11, hoxc13, hoxc3, hoxc5, hoxc6, hoxd1,
hoxd10, hoxd11, hoxd13, hoxd3, hoxd4, hoxd9, hsf1, hsf2, hsf2.2, hsf3, hsf4, ikzf1, ikzf2, ikzf3, ikzf4, ikzf5, insm2, irf1, irf10, irf2, irf3, irf4, irf6, irf6.2, irf7,
irf8, irf9, irx1, irx2, irx3, irx4, irx5, jun, junb, jund, jund.2, kcnip3, kdm6a, kdm6b, klf10, klf11, klf12, klf13, klf15, klf15.2, klf17, klf2, klf3, klf4, klf5,
klf6, klf8, klf9, krbox5, lef1, LOC100337651, LOC100485051, LOC100485218, LOC100485340, LOC100485697, LOC100485704, LOC100485943, LOC100486202, LOC100486443, LOC100486951, LOC100487471, LOC100487535, LOC100487628, LOC100487805, LOC100487959, LOC100487962, LOC100488006, LOC100488076, LOC100488129, LOC100488817,
LOC100489533, LOC100489897, LOC100490272, LOC100490559, LOC100491613, LOC100491743, LOC100492687, LOC100492742, LOC100493189, LOC100493456, LOC100493516, LOC100493787, LOC100493797, LOC100493966, LOC100494024, LOC100494812, LOC100494833, LOC100495831, LOC100495895, LOC100496042, LOC100496074, LOC100496553, LOC100496561, LOC100496815, LOC100497230,
LOC100498204, LOC100498439, LOC100498644, LOC101730373, LOC101730425, LOC101730426, LOC101730708, LOC101730715, LOC101730877, LOC101731011, LOC101731177, LOC101731242, LOC101731361, LOC101731414, LOC101731420, LOC101731488, LOC101731620, LOC101731689, LOC101731710, LOC101731727, LOC101732003, LOC101732022, LOC101732149, LOC101732212, LOC101732321,
LOC101732411, LOC101732550, LOC101732587, LOC101732603, LOC101732639, LOC101732725, LOC101732730, LOC101732786, LOC101732789, LOC101732793, LOC101732848, LOC101732856, LOC101732880, LOC101733242, LOC101733601, LOC101733652, LOC101733761, LOC101733825, LOC101733844, LOC101733858, LOC101733951, LOC101734247, LOC101734370, LOC101734390, LOC101734449,
LOC101734722, LOC101734910, LOC101734939, LOC101735118, LOC101735222, LOC105945178, LOC105945182, LOC105945406, LOC105945412, LOC105945434, LOC105945435, LOC105945439, LOC105945441, LOC105945443, LOC105945499, LOC105945500, LOC105945546, LOC105946211, LOC105947079, LOC105947134, LOC105947707, LOC105947722, LOC105947729, LOC105948311, LOC108644467,
LOC108644474, LOC108644768, LOC108644772, LOC108644777, LOC108644780, LOC108644827, LOC108644828, LOC108644830, LOC108645225, LOC108645295, LOC108647836, LOC108647837, LOC108647923, LOC108648775, LOC108648781, LOC108648782, LOC108648851, LOC108648855, LOC108648858, LOC116406478, LOC116406487, LOC116406489, LOC116406510, LOC116406872, LOC116407549,
LOC116407555, LOC116407556, LOC116407557, LOC116407563, LOC116407564, LOC116407565, LOC116407567, LOC116407568, LOC116407576, LOC116407577, LOC116407624, LOC116407631, LOC116407977, LOC116408024, LOC116408025, LOC116408883, LOC116409531, LOC116410816, LOC116411046, LOC116411062, LOC116411484, LOC116411532, LOC116411536, LOC116411608, LOC116411609,
LOC116411611, LOC116411612, LOC116411615, LOC116411618, LOC116411622, LOC116411626, LOC116411639, LOC116411645, LOC116411646, LOC116411661, lrrfip1, maf, mafa, mafb, maff, mafk, mapk7, mecom, med8, mef2a, mef2c, mef2d, meis1, meis2, meox2,
mesp2, mespa, mespb, MGC146893, mitf, mix1, mkx, mlx, mlxip, mlxipl, mnt, msgn1, mxd1, mxd3, mxd4, mxi1, myb, mybl1, mybl2, myc, mycl, mycn, myf5, myf6, myod1,
myog, mypop, myt1, myt1l, nacc1, nacc2, nfatc2, nfatc3, nfatc4, nfia, nfib, nfic, nfix, nfkb1, nfkb2, nhlh1, nhlh2, nkx1-1, nkx1-2, nkx2-1, nkx2-2, nkx2-3, nkx2-4, nkx2-5, nkx2-6,
nkx2-8, nkx3-1, nkx3-2, nkx3-3, nkx6-1, nkx6-2, nkx6-3, nobox, not, npas2, nr1d2, nr1h2, nr1h4, nr1h5, nr1i2, nr1i3, nr2c1, nr2c2, nr2e1, nr2e3, nr2f1, nr2f2, nr2f5, nr2f6, nr4a1,
nr4a3, nr5a1, nr5a2, nrf1, nrl, nyap2, onecut1, onecut1.2, onecut2, onecut3, or5ar6, otx1, otx2, ovol1, ovol2, ovol3, pasd1, patz1, pax3, pax5, pax6l, pax7, pax8, pax9, pbx2,
pbx3, pdx1, pitx1, pitx2, pitx3, pknox1, pknox2, plag1, pogz, pou1f1, pou2f1, pou2f2, pou2f3, pou3f1, pou3f2, pou3f3, pou4f1, pou4f2, pou4f3, pou4f4, pou5f3, pou5f3.2, pou5f3.3, pou6f1, pou6f2,
ppara, ppard, pparg, prdm1, prdm16, prdm5, prox1, prrx1, prrx2, rara, rarb, rarg, rax, rax2, rel, rela, rfx1, rfx3, rfx4, rfx5, rfx6, rfx7, rora, rorb, rorb.2,
rorc, rreb1, runx1, runx2, runx3, satb1, satb2, scrt2, six1, six2, six3, six4, six6, ski, skil, skor1, skor2, slc2a4rg, smad1, smad10, smad2, smad3, smad4, smad9, snai1,
snai2, snai3, sox1, sox10, sox11, sox12, sox13, sox14, sox15, sox17a, sox17b, sox18, sox2, sox21, sox3, sox4, sox6, sox7, sox8, sox9, sp1, sp2, sp3, sp5, sp5l,
sp6, sp7, sp8, sp9, srebf1, srebf2, st18, stat1, stat2, stat3, stat3.2, stat4, stat5b, stat6, tal1, tcf12, tcf3, tcf4, tcf7, tcf7l1, tcf7l2, tcfl5, tead1, tead2, tef,
tfap4, tfcp2, tfcp2l1, tfe3, tfec, tgif1, tgif2, thap11, thra, thrb, tp53, tp63, tp73, trhd, ubp1, usf1, usf2, vax1, vdr, vegt, ventx1, ventx1.2, ventx2, wiz, wt1,
XB1001094, XB5772961, XB5970036, xicof6.1l, yy1, zbtb10, zbtb12, zbtb17, zbtb22, zbtb26, zbtb33, zbtb34, zbtb37, zbtb41, zbtb43, zbtb44, zbtb45, zbtb46, zbtb48, zbtb49, zbtb7b, zbtb7c, zbtb8a, zbtb8a.2, zbtb8b,
zbtb9, zeb1, zeb2, zfat, zfhx2, zfp1, zfp2, zfp90, zgpat, zic2, zic3, zic4, zic5, zkscan8, znf143, znf16, znf177, znf184, znf205, znf208, znf217, znf219, znf234, znf236, znf250,
znf276, znf280d, znf282, znf300, znf329, znf333, znf33b, znf341, znf347, znf350, znf362, znf367, znf37a, znf383, znf395, znf407, znf410, znf423, znf432, znf44, znf470, znf48, znf516, znf526, znf554,
znf585b, znf630, znf644, znf665l, znf704, znf71, znf721, znf740, znf770, znf782, znf84l, znf850, znf852, znf883l, znf91, zscan2, zscan32l

Genes annotated directly: contributes to, IBA (4):
nfyc snapc3 snapc4 nfyb

Further genes annotated to more specific terms (38):
ar, creb5, neurod6, neurog3, nr3c1, neurog2, esr2, rxrg, atoh7, esrrg, esrrgr, atoh1, esr1, esrrb, olig2, rxrb, pgr, tcf21, atoh8, neurod1, neurod2, bhlhe22, creb3l1, srf, clock,
olig3, bhlha15, atf7, neurog1, creb1, olig4, esrra, nr3c2, olig1, bhlhe23, rxra, nr6a1, neurod4

Identifier: GO:0000978
Parent terms: is a RNA polymerase II transcription regulatory region sequence-specific DNA binding; is a cis-regulatory region sequence-specific DNA binding
Child terms with annotated genes: serum response element binding (1); estrogen response element binding (11); cAMP response element binding (4); retinoic acid-responsive element binding (3); vitamin D response element binding (1); E-box binding (21)
